# fatty acid beta-oxidation using acyl-CoA oxidase

Organism: Homo sapiens
Source: Gene Ontology annotations
Aspect: biological process
Evidence codes: IBA biological aspect of ancestor; IDA direct assay; IEA electronic annotation; IMP mutant phenotype; TAS traceable author statement

A fatty acid beta-oxidation pathway in which the initial step, which converts an acyl-CoA to a trans-2-enoyl-CoA, is catalyzed by acyl-CoA oxidase; the electrons removed by oxidation pass directly to oxygen and produce hydrogen peroxide, which is cleaved by peroxisomal catalases. Fatty acid beta-oxidation begins with the addition of coenzyme A to a fatty acid, and ends when only two or three carbons remain (as acetyl-CoA or propionyl-CoA respectively).

Genes annotated directly (8):
- HSD17B4 (hydroxysteroid 17-beta dehydrogenase 4): involved in, IEA
- ACAA1 (acetyl-CoA acyltransferase 1): involved in, TAS; IEA
- ACOX1 (acyl-CoA oxidase 1): involved in, IMP PMID:18536048; IEA; IBA
- CRAT (carnitine O-acetyltransferase): involved in, IDA PMID:23485643; TAS
- ACOX3 (acyl-CoA oxidase 3, pristanoyl): involved in, IEA; IBA
- ACOX2 (acyl-CoA oxidase 2): involved in, IDA PMID:27884763; IMP PMID:27884763; IBA; IEA
- ACOXL (acyl-CoA oxidase like): involved in, IBA
- EHHADH (enoyl-CoA hydratase and 3-hydroxyacyl CoA dehydrogenase): involved in, TAS; IEA

Genes annotated directly: involved in, TAS (6):
SLC27A2, CROT, AMACR, DECR2, SCP2, ACOT8

Identifier: GO:0033540
Parent terms: is a fatty acid beta-oxidation
